Organism: Homo sapiens
Source: miEAA, miRTarBase mature

microRNAs (41):
hsa-miR-4500, hsa-let-7d-5p, hsa-miR-568, hsa-miR-208b-5p, hsa-miR-4740-5p, hsa-miR-6855-3p, hsa-miR-892c-5p, hsa-miR-4756-3p, hsa-miR-3919, hsa-miR-4513, hsa-miR-1-3p, hsa-miR-6816-3p, hsa-miR-8080, hsa-miR-7151-3p, hsa-miR-183-5p, hsa-miR-656-3p, hsa-miR-8074, hsa-miR-3149, hsa-miR-208a-5p, hsa-miR-4477b, hsa-miR-6831-5p, hsa-miR-576-3p, hsa-miR-5589-3p, hsa-miR-98-5p, hsa-miR-3927-3p,
hsa-miR-3169, hsa-miR-6856-5p, hsa-let-7c-5p, hsa-miR-6758-5p, hsa-miR-4458, hsa-let-7f-5p, hsa-miR-100-5p, hsa-let-7a-5p, hsa-miR-3140-3p, hsa-let-7e-5p, hsa-miR-30a-5p, hsa-let-7b-5p, hsa-let-7g-5p, hsa-miR-100-3p, hsa-miR-3152-3p, hsa-let-7i-5p

microRNA set: GNG5
